Periodontitis, Juvenile
Homo sapiens, Enrichr library DisGeNET

Set type: genes associated with a disease
Resource: https://www.disgenet.org

Genes (89):
- AKT1 (AKT serine/threonine kinase 1)
- ALOX5 (arachidonate 5-lipoxygenase)
- BAD (BCL2 associated agonist of cell death)
- BRINP3 (BMP/retinoic acid inducible neural specific 3)
- CAMP (cathelicidin antimicrobial peptide)
- CCL5 (C-C motif chemokine ligand 5)
- CCR5 (C-C motif chemokine receptor 5)
- CD14 (CD14 molecule)
- CDKN2A (cyclin dependent kinase inhibitor 2A)
- CDKN2B (cyclin dependent kinase inhibitor 2B)
- CDKN2B-AS1 (CDKN2B and CDKN2A antisense cis and trans regulatory RNA 1)
- CDX2 (caudal type homeobox 2)
- CIRSR (corepressor of RBPJ and splicing regulator)
- CTSC (cathepsin C)
- CXCL8 (C-X-C motif chemokine ligand 8)
- CYBA (cytochrome b-245 alpha chain)
- DECR1 (2,4-dienoyl-CoA reductase 1)
- DGKA (diacylglycerol kinase alpha)
- FCGR3A (Fc gamma receptor IIIa)
- FCGR3B (Fc gamma receptor IIIb)
- FPR1 (formyl peptide receptor 1)
- GATA3 (GATA binding protein 3)
- GC (GC vitamin D binding protein)
- GLT6D1 (glycosyltransferase 6 domain containing 1)
- GSTT1 (glutathione S-transferase theta 1)
- HLA-B (major histocompatibility complex, class I, B)
- HLA-DRB1 (major histocompatibility complex, class II, DR beta 1)
- HTRA1 (HtrA serine peptidase 1)
- IFNG (interferon gamma)
- IGF1R (insulin like growth factor 1 receptor)
- IL10 (interleukin 10)
- IL12RB2 (interleukin 12 receptor subunit beta 2)
- IL13 (interleukin 13)
- IL17A (interleukin 17A)
- IL17C (interleukin 17C)
- IL18 (interleukin 18)
- IL19 (interleukin 19)
- IL1A (interleukin 1 alpha)
- IL1B (interleukin 1 beta)
- IL1RN (interleukin 1 receptor antagonist)
- IL2 (interleukin 2)
- IL20 (interleukin 20)
- IL24 (interleukin 24)
- IL2RA (interleukin 2 receptor subunit alpha)
- IL4 (interleukin 4)
- IL6 (interleukin 6)
- IRF5 (interferon regulatory factor 5)
- ISG20 (interferon stimulated exonuclease gene 20)
- ITGAL (integrin subunit alpha L)
- ITGAM (integrin subunit alpha M)
- ITGB2 (integrin subunit beta 2)
- KCNJ5 (potassium inwardly rectifying channel subfamily J member 5)
- LTBR (lymphotoxin beta receptor)
- MMP2 (matrix metallopeptidase 2)
- MMP3 (matrix metallopeptidase 3)
- MMP8 (matrix metallopeptidase 8)
- MMP9 (matrix metallopeptidase 9)
- MT-CO2 (mitochondrially encoded cytochrome c oxidase II)
- MUC2 (mucin 2, oligomeric mucus/gel-forming)
- MUC5AC (mucin 5AC, oligomeric mucus/gel-forming)
- MUC6 (mucin 6, oligomeric mucus/gel-forming (gene/pseudogene))
- NOD1 (nucleotide binding oligomerization domain containing 1)
- NOD2 (nucleotide binding oligomerization domain containing 2)
- NOS2 (nitric oxide synthase 2)
- PAFAH1B1 (platelet activating factor acetylhydrolase 1b regulatory subunit 1)
- PLG (plasminogen)
- POSTN (periostin)
- PRDM1 (PR/SET domain 1)
- PRTN3 (proteinase 3)
- PTGS2 (prostaglandin-endoperoxide synthase 2)
- RBM45 (RNA binding motif protein 45)
- S100A8 (S100 calcium binding protein A8)
- SELE (selectin E)
- SERPINA1 (serpin family A member 1)
- SFXN1 (sideroflexin 1)
- SLAMF7 (SLAM family member 7)
- SLC23A1 (solute carrier family 23 member 1)
- SMAD4 (SMAD family member 4)
- SMAD7 (SMAD family member 7)
- STAT1 (signal transducer and activator of transcription 1)
- TGFBRAP1 (transforming growth factor beta receptor associated protein 1)
- TIMP2 (TIMP metallopeptidase inhibitor 2)
- TLR4 (toll like receptor 4)
- TNF (tumor necrosis factor)
- TNFRSF11B (TNF receptor superfamily member 11b)
- TP53 (tumor protein p53)
- TREM1 (triggering receptor expressed on myeloid cells 1)
- VCAM1 (vascular cell adhesion molecule 1)
- VDR (vitamin D receptor)
